# GO0016125 sterol metabolic process

Organism: Rattus norvegicus
Source: miEAA, miRWalk GO mature

microRNAs (1):
rno-miR-7a-5p
